Organism: Caenorhabditis elegans
Source: Alliance of Genome Resources curated wild-type expression

Genes expressed here (15):
- daf-6 (SSD domain-containing protein): (Nematoda Life Stage, in situ reporter) PMID:15935778
- inx-5 (Innexin-5): (Nematoda Life Stage, in situ reporter) PMID:19621339
- mab-31 (Male abnormal protein mab-31): (Nematoda Life Stage, in situ reporter) PMID:20687916
- unc-73 (CRAL-TRIO domain-containing protein;DH domain-containing protein;Rho guanine nucleotide exchange factor 26;Triple functional domain protein): (Nematoda Life Stage, in situ reporter) PMID:9529254
- trak-1 (HAP1 N-terminal domain-containing protein): (Nematoda Life Stage, in situ reporter) PMID:18592415
- ser-3 (G-protein coupled receptors family 1 profile domain-containing protein): (Nematoda Life Stage, in situ reporter) PMID:17021164
- ahr-1 (Aryl hydrocarbon receptor protein 1): (Nematoda Life Stage, in situ reporter) PMID:15136141
- hlh-29 (BHLH domain-containing protein): (Nematoda Life Stage, in situ reporter) PMID:17258327
- unc-53 (Adapter protein unc-53;Calponin-homology (CH) domain-containing protein): (Nematoda Life Stage, in situ reporter) PMID:12091307
- wrt-5 (Warthog protein 5): (Nematoda Life Stage, in situ reporter) PMID:10523520
- lin-44 (Abnormal cell lineage protein 44): (Nematoda Life Stage, RNA in situ) PMID:21653614
- lite-1 (High-energy light unresponsive protein 1): (Nematoda Life Stage, in situ reporter) PMID:25640076
- pnc-1 (nicotinamidase): (Nematoda Life Stage, in situ reporter) PMID:24753121
- ztf-16 (Zinc finger protein ztf-16): (Nematoda Life Stage, in situ reporter) PMID:22298710
- alr-1 (Homeobox ARX homolog alr-1): (Nematoda Life Stage, in situ reporter) PMID:16055504

Structure: PHso1L
Post-embryonic cell of pedigree TL.paa, phasmid sockets.
Identifier: WBbt:0004112
Synonyms: TL.paa
Parent terms: is a post-embryonic cell; is a phasmid socket cell; part of lumbar ganglion left; part of phasmid left sensillum
